Organism: Homo sapiens
Source: Gene Ontology annotations
Aspect: biological process
Evidence codes: IEA electronic annotation; IMP mutant phenotype; ISS sequence or structural similarity

Genes annotated directly (3):
- AMELX (amelogenin X-linked): involved in, IMP PMID:1483698; IEA; ISS PMID:1734713
- COL1A1 (collagen type I alpha 1 chain): involved in, IMP PMID:17118335
- TSPEAR (thrombospondin type laminin G domain and EAR repeats): involved in, IMP PMID:27736875

Further genes annotated to more specific terms (10):
FAM20C WLS SLC24A4 AMELY HACD1 STIM1 TBX1 ANKH FAM20A ALPL

GO term: tooth mineralization
The process in which calcium salts are deposited into calcareous tooth structures such as dental enamel, dentin and cementum.
Identifier: GO:0034505
Synonyms: tooth calcification
Parent terms: is a biomineral tissue development; is a animal gross anatomical part developmental process; part of odontogenesis
Child terms with annotated genes: enamel mineralization (7); cementum mineralization (4)
